# Edema

Organism: Homo sapiens
Source: DisGeNET, curated associations
Class: Pathologic Function

Associated genes (26):
- KNG1 (kininogen 1): score 0.50; CTD; 1 papers
- APOA1 (apolipoprotein A1): score 0.40; CTD; 1 papers
- COL2A1 (collagen type II alpha 1 chain): score 0.40; CTD; 4 papers
- IL6 (interleukin 6): score 0.40; CTD; 1 papers
- CALCA (calcitonin related polypeptide alpha): score 0.30; CTD; 1 papers
- CASP3 (caspase 3): score 0.30; CTD; 1 papers
- CASP8 (caspase 8): score 0.30; CTD; 1 papers
- CASP9 (caspase 9): score 0.30; CTD; 1 papers
- CAT (catalase): score 0.30; CTD; 1 papers
- GSR (glutathione-disulfide reductase): score 0.30; CTD; 1 papers
- CXCL8 (C-X-C motif chemokine ligand 8): score 0.30; CTD; 1 papers
- IL11 (interleukin 11): score 0.30; CTD; 1 papers
- INS (insulin): score 0.30; CTD; 1 papers
- OXT (oxytocin/neurophysin I prepropeptide): score 0.30; CTD; 2 papers
- POMC (proopiomelanocortin): score 0.30; CTD; 3 papers
- MAP2K6 (mitogen-activated protein kinase kinase 6): score 0.30; CTD; 1 papers
- PTGS2 (prostaglandin-endoperoxide synthase 2): score 0.30; CTD; 1 papers
- PTHLH (parathyroid hormone like hormone): score 0.30; CTD; 1 papers
- SLC9A1 (solute carrier family 9 member A1): score 0.30; CTD; 1 papers
- SLC9A2 (solute carrier family 9 member A2): score 0.30; CTD; 1 papers
- SLC9A3 (solute carrier family 9 member A3): score 0.30; CTD; 1 papers
- STAT6 (signal transducer and activator of transcription 6): score 0.30; CTD; 1 papers
- TAC1 (tachykinin precursor 1): score 0.30; CTD; 1 papers
- TNF (tumor necrosis factor): score 0.30; CTD; 1 papers
- VIP (vasoactive intestinal peptide): score 0.30; CTD; 1 papers
- AMN (amnion associated transmembrane protein): score 0.30; CTD; 1 papers

UMLS: C0013604
